GO term: ATP binding
Species: Nakaseomyces glabratus CBS 138
Database: Gene Ontology annotations
Description: Binding to ATP, adenosine 5'-triphosphate, a universally important coenzyme and enzyme regulator.
Identifier: GO:0005524
Synonyms: Mg-ATP binding; MgATP binding
Parent terms: is a adenyl ribonucleotide binding; is a purine ribonucleoside triphosphate binding; is a anion binding
Aspect: molecular function
Evidence codes: IDA direct assay; IEA electronic annotation

Genes annotated directly (1):
- FMNAT: enables, IDA PMID:19375431

Genes annotated directly: enables, IEA (409):
ERG8, CAGL0I07623g, CAGL0L08030g, CAGL0L05104g, CAGL0I07117g, CAGL0B00550g, CAGL0H01243g, CAGL0J01045g, CAGL0J11638g, CAGL0M00682g, CAGL0K07766g, DUR1,2, CAGL0F03311g, CAGL0M02519g, IRE1, CAGL0K11726g, HXK2, CAGL0I04224g, PXA2, CAGL0L04532g, CAGL0H05357g, CAGL0H09416g, SLT2, CAGL0J03432g, CAGL0G01606g,
CAGL0K09438g, CAGL0K00319g, CAGL0H03553g, CAGL0G06336g, CAGL0J05082g, ARB1, CAGL0I03410g, CAGL0M06589g, CAGL0G05720g, CAGL0M02299g, CAGL0M11396g, CAGL0L11594g, CAGL0J04444g, KSS1, ARG1, CAGL0G05093g, CAGL0K05093g, CAGL0L11550g, CAGL0K06479g, LSC2, CAGL0A02750g, GCN2, CAGL0J10912g, CAGL0H06193g, CAGL0L08976g,
CAGL0E04114g, CAGL0A02992g, CAGL0J03652g, CAGL0L11902g, CAGL0M08624g, CAGL0L06820g, CAGL0G08085g, CAGL0F03927g, SNQ2, CAGL0L13002g, CAGL0L05676g, CAGL0D06600g, CAGL0H00759g, CAGL0K08514g, CAGL0A03432g, CAGL0I03322g, CAGL0G06908g, CAGL0I03586g, CAGL0H05775g, CAGL0G01364g, MYO3, CAGL0D03124g, CAGL0H09372g, SUV3, CAGL0L11814g,
CAGL0K10384g, CAGL0D06292g, CAGL0J06424g, CAGL0G06270g, CAGL0F02167g, CAGL0L03454g, CAGL0F08459g, CAGL0G02607g, CAGL0C01947g, CAGL0B04147g, CKA1, CAGL0H05907g, CAGL0A04829g, CAGL0E03982g, CAGL0K00913g, CDC48, CAGL0G01716g, CAGL0I03476g, CAGL0D03674g, CAGL0L00715g, CAGL0M01958g, CCT8, CAGL0F00451g, CAGL0H01441g, PMA1,
CAGL0M13541g, FUS3, YAK1, CAGL0M06567g, PDR13, MET7, TEF3, CAGL0H00979g, CAGL0L12650g, ADP1, CAGL0K08910g, RIM15, CAGL0K03971g, CAGL0D01694g, PYC2, CAGL0J02728g, CAGL0K11550g, CAGL0J05940g, PFK2, CAGL0L10780g, CAGL0D02244g, CAGL0H09152g, PDH1, CAGL0L07810g, CAGL0M12991g,
CAGL0I07029g, DMC1, CAGL0K11990g, CAGL0F04939g, HSC82, CAGL0I08899g, CAGL0L02673g, HSP78, CAGL0K02167g, CAGL0F04741g, CAGL0A03498g, CAGL0J06908g, CAGL0G01100g, CAGL0F00671g, CAGL0F07139g, CAGL0J04532g, CAGL0F01155g, STE20, CAGL0E04642g, CAGL0H02805g, CAGL0M03575g, THI6, CAGL0K12496g, YBT1, SUB2,
CAGL0I05390g, CAGL0G07975g, CAGL0M02189g, DBP3, CAGL0F00913g, SWR1, CAGL0I05698g, CAGL0M11616g, CAGL0C03509g, CAGL0M01694g, CDR1, CAGL0C02893g, CAGL0I01496g, CAGL0I09504g, CAGL0K01617g, RAD53, SSK2, CAGL0I07645g, CAGL0H04477g, ROA1, STE6, VMA1, CAGL0K05709g, CAGL0G03311g, CAGL0G08272g,
CKA2, CAGL0H07601g, CAGL0L08250g, STE11, CAGL0L01397g, CAGL0G02299g, CAGL0J02112g, CAGL0J04422g, LIG4, CAGL0J00649g, CAGL0E06490g, AUS1, PKH2, CAGL0M09361g, CAGL0F04983g, CAGL0M10153g, YGK3, CAGL0I03762g, YCF1, HSP60, CAGL0G00528g, CAGL0F06523g, CAGL0K10472g, PXA1, CAGL0I03366g,
CAGL0H01837g, MDL1, HSP10, ATM1, CAGL0K07458g, CAGL0L02321g, CAGL0I08723g, CAGL0J11308g, CAGL0L10934g, ATP1, CAGL0L12188g, CAGL0L08272g, CAGL0L03047g, CAGL0C02563g, PBS2, CAGL0C02585g, SNF1, IRC5, CAGL0I07579g, CAGL0J10758g, CAGL0K03113g, CAGL0G04455g, CAGL0C01397g, CAGL0C03630g, CAGL0C02783g,
SSB2, CAGL0D06556g, CAGL0F07887g, CAGL0G04367g, CAGL0D03542g, CAGL0J04972g, CAGL0K11275g, CAGL0A02112g, CAGL0H03245g, CAGL0K09526g, CAGL0B00726g, CAGL0I05104g, CAGL0F00539g, SSA3, MKK1, CAGL0H01551g, CAGL0I04884g, ADK1, CAGL0M05753g, CAGL0G03047g, CAGL0I03498g, CAGL0E04400g, SAM2, ENA1, CAGL0J00693g,
VMA2, CAGL0M13519g, HOG1, INO80, CAGL0L03846g, CAGL0J01870g, CAGL0L11924g, CAGL0F05555g, CAGL0H07887g, CAGL0K05313g, CAGL0D04268g, CAGL0K02431g, CAGL0I08349g, KAR3, TRL1, CAGL0E00473g, CAGL0D02838g, CAGL0M13167g, CAGL0J07744g, CAGL0G06138g, CAGL0G00506g, CAGL0J01980g, CAGL0F03707g, GET3, CAGL0F03861g,
CAGL0K10604g, CBK1, CAGL0K00693g, CAGL0A01760g, CAGL0M03729g, CAGL0B01925g, CAGL0H07535g, CAGL0F01133g, CAGL0I06248g, VPS15, CAGL0M11308g, CAGL0M08316g, CAGL0L10021g, CAGL0B04345g, CAGL0C04917g, ALA1, CAGL0B05049g, CAGL0L11946g, PYC1, CAGL0A02090g, FBP26, CAGL0H06259g, CAGL0M01276g, CAGL0I07513g, CAGL0L01419g,
CAGL0K04301g, CAGL0H10318g, CAGL0I04312g, CAGL0G08041g, CAGL0A02189g, CAGL0J03146g, PDR12, CAGL0D02002g, CAGL0J04928g, CAGL0K03795g, CAGL0D01100g, ATP2, CAGL0H07271g, CAGL0A01133g, CAGL0K07029g, CAGL0H08019g, CAGL0E03355g, CAGL0H03091g, CAGL0F02079g, FRS2, CAGL0I05654g, CAGL0A03652g, CAGL0M06435g, CAGL0L02915g, PEX6,
PHO85, CAGL0I04422g, CAGL0B03641g, CAGL0B03509g, FOL3, GLK1, CAGL0K04983g, CAGL0H10208g, CAGL0I09570g, CAGL0H05533g, SSB1, FRS1, ATG1, ISW1, CAGL0L09867g, CAGL0F05577g, YPK2, CAGL0H08602g, BCK1, PFK1, CAGL0I02354g, CAGL0K11198g, CAGL0L12606g, CAGL0F07315g, CAGL0K03487g,
CAGL0D04312g, CAGL0K12474g, PCK1, CAGL0M08360g, CAGL0L08844g, CAGL0L09735g, CAGL0F00649g, CAGL0M01980g, TIF1, CAGL0J10230g, CAGL0F05643g, CAGL0C05005g, CAGL0E05874g, SKY1, CAGL0J03872g, CAGL0L00407g, CAGL0E05720g, CAGL0I01694g, CAGL0K02387g, SAM1, CAGL0G09020g, DUN1, STH1, CAGL0I05676g, KRS1,
PRO1, CAGL0K01815g, ISW2, PEX1, CAGL0K01551g, CHD1, CAGL0E01529g, CAGL0G04917g, CCA1, CAGL0H01001g, CAGL0I05544g, CAGL0B04301g, CAGL0G09493g, KAR2, CAGL0J08932g, CAGL0H01639g, CAGL0K02299g, CAGL0G03091g, SSE1, CAGL0M08404g, CAGL0A00517g, SNF2, GSH2, CAGL0F09075g, YOR1,
CAGL0H01881g, ADE2, CAGL0M01782g, CAGL0K01661g, CAGL0L11374g, CAGL0H05049g, CCC2, TOP2, CAGL0F06369g
